Organism: Arabidopsis thaliana
Source: Gene Ontology annotations
Aspect: molecular function
Evidence codes: IBA biological aspect of ancestor; IDA direct assay; IEA electronic annotation; IMP mutant phenotype

Genes annotated directly (8):
- AT4G21060 (Galactosyltransferase family protein): enables, IMP PMID:25974423; IDA PMID:26690932; IBA; IEA
- AT1G74800 (Galactosyltransferase family protein): enables, IDA PMID:25974423; IMP PMID:25974423; IDA PMID:26690932; IBA; 1 more
- AT1G27120 (Galactosyltransferase family protein): enables, IDA PMID:26690932; IBA; IEA
- AT4G32120 (Galactosyltransferase family protein): enables, IDA PMID:25600942; IEA
- AT5G53340 (Galactosyltransferase family protein): enables, IDA PMID:25600942
- AT2G25300 (Galactosyltransferase family protein): enables, IDA PMID:25600942; IEA
- AT5G62620 (Galactosyltransferase family protein): enables, IDA PMID:26690932; IBA; IEA
- AT3G06440 (Galactosyltransferase family protein): enables, IDA PMID:26690932

GO term: hydroxyproline O-galactosyltransferase activity
Catalysis of the transfer of galactose from UDP-galactose to hydroxyproline residues present in the peptide backbone.
Identifier: GO:1990714
Synonyms: HPGT
Parent terms: is a galactosyltransferase activity
